Organism: Homo sapiens
Source: Rat Genome Database disease ontology annotations
Evidence codes: IAGP association of genotype and phenotype; ISS sequence or structural similarity

Genes annotated directly (1):
- DNAH17 (dynein axonemal heavy chain 17): IAGP from ClinVar; IAGP from OMIM; IAGP from ClinVar PMID:24033266; 2 more

Disease: spermatogenic failure 39
A spermatogenic failure characterized by multiple morphologic anomalies of the sperm flagellum, lack of the outer dynein arms in the flagella, and asthenozoospermia that has material basis in homozygous or compound heterozygous mutation in the DNAH17 gene on chromosome 17q25.3.
Identifier: DOID:0111926
Synonyms: DNAH17-RELATED CONDITION; SPGF39
Parent terms: is a autosomal recessive disease; is a spermatogenic failure
